# nuclear RNAi defective

Organism: Caenorhabditis elegans
Source: WormBase phenotype annotations

Animals fail to silence nuclear-localized RNAs. Animals still retain sensitivity to RNAi for those RNAs located outside of the nucleus.

Genes whose perturbation gives this phenotype (3):
- nrde-2 (Nuclear exosome regulator NRDE2): (allele) WBPaper00036380
- rad-54.L2 (Helicase ARIP4;Helicase ATP-binding domain-containing protein): (allele) WB:WBVar00250951
- nrde-3 (Nuclear RNAi defective-3 protein): (allele) WBPaper00032049

Identifier: WBPhenotype:0001778
Parent terms: is a RNAi response variant
